Organism: Homo sapiens
Source: ChEA3 tissue library, breast
Content: genes co-expressed with the factor in samples of this tissue

Co-expressed genes (300):
STK11, CSNK1G2, FZR1, ABHD17A, GNA11, THOP1, MED16, MAP2K7, NCLN, SSBP4, FBXW5, MIER2, BTBD2, ZNF358, WDR18, RNPEPL1, POLRMT, SF3A2, ZNF865, TLE5, FKBP8, UBXN6, SCAF1, DHX30, MCRIP1,
EPN1, DVL1, TSSC4, SH3GL1, SCAMP4, TMEM259, MAP1S, TRMT2A, LMF2, TMEM161A, RNH1, PLEKHM2, PIP5K1C, FASTK, DOHH, TBL3, SCAP, PTDSS2, PHRF1, SIRT6, ZNF524, TRABD, CTBP1, STK25, LZTS2,
SORBS3, AGAP3, PPP1R12C, SGTA, SBNO2, CPTP, MAP2K2, MAP3K11, AP3D1, ZNF787, ATP13A2, MEX3D, CAPN10, TP53I13, LRP3, LONP1, ZNF777, MIB2, GTF2F1, STRN4, FAAP100, NPRL3, PCBP4, SLC39A13, ZNF205,
NSMF, INPP5E, TIMM13, SLC75A1, FPGS, CTU1, VPS51, POLD1, ZNF653, ZBTB7A, TUBGCP2, WDR13, VARS1, ATAD3B, SIX5, RPS6KA4, ALDH16A1, SYMPK, SNAPC4, MXD4, RAB11B, FAM174C, ARHGDIA, TAF6L, DAPK3,
DUS1L, SPPL2B, TRMT61A, PDLIM4, MIIP, IRF2BP1, CAPN15, PEX6, RABL6, ABHD8, ATAD3A, NELFB, ZNF579, TMEM250, LEMD2, MVB12A, PCYT2, DEAF1, PIAS4, XAB2, BAP1, TECPR1, DCAF15, PELP1, PPM1F,
JMJD4, PNKP, FAAP20, DGAT1, CD151, LRFN3, ZNF628, PPP1R14B, PNPLA6, RFNG, PGLS, B4GALT2, ALKBH7, KIAA2013, CIC, PTPN23, HSPBP1, NR1H2, ZDHHC1, CLCN7, PPP6R2, HGS, GSDMD, CTB-50L17.10, IFRD2,
C8orf82, PIGQ, SLC66A2, PIDD1, NOC4L, TYK2, PKN3, BCAR1, ZDHHC8, ARMC5, FIZ1, EML3, CCDC85B, CHID1, HRAS, CSNK1E, FBRSL1, MED25, INTS1, SNX8, FLYWCH1, SLC25A22, TAB1, NFIC, REXO1,
TIGD5, CDC42EP1, WDR24, ZNF775, SHARPIN, GTPBP6, TRIM8, ZNF282, FHIP2B, GPAA1, DAZAP1, MFSD12, HSF1, RNF126, HPS1, JMJD8, ZFTRAF1, TCF3, DGKQ, SLC66A1, SLC39A3, DHX34, RHOT2, AHDC1, DMWD,
UBTD1, PEX10, TPGS1, PGAP6, PTOV1, MGAT1, C1orf159, ZFPM1, LZTR1, PLEKHA4, ZNF598, GCDH, GMPPB, PICK1, MAPK12, LIMK1, CARD10, GRAMD1A, SLC27A1, LMNA, MAP3K6, TMEM129, ARL6IP4, APBA3, SCRIB,
FBXL19, WIZ, NCKAP5L, FBXO46, ZBTB47, BOP1, SGSM3, KRABD3, WDR81, EVI5L, LTBP3, TSPO, TMUB1, PHETA1, RAB11FIP3, TOLLIP, HDAC10, ATP13A1, NEURL4, ZYX, RPUSD1, ABCB8, KHSRP, CAMTA2, AMDHD2,
INF2, GAS6, TBC1D10B, ARSA, CHAF1A, GPSM1, SCRN2, SLC38A10, GNAI2, AP5B1, SLC33A2, DPP7, ABCA7, RTEL1-TNFRSF6B, R3HCC1, ARHGEF18, NR2F6, SURF6, NCOR2, TNK2, PDLIM7, TRMT1, SLC12A4, INTS11, DMPK,
FKRP, MAD1L1, CLASRP, ENKD1, MLLT1, KLC2, UBALD1, TUBGCP6, PPAN, OGFR, MAMDC4, SNRNP70, MUM1, ZNF219, XRCC3, SRF, ZBTB17, ARAP3, SNAPC2, DGKZ, P2RY11, ARVCF, ACTN4, ZBTB48, NISCH

Transcription factor: MBD3 (methyl-CpG binding domain protein 3)
